GHR messenger RNA (GHR mRNA)
Therapeutic Target Database, clinical trial target

Gene: GHR
Synonyms: Somatotropin receptor (mRNA); Serum bindingprotein (mRNA); Growth hormone receptor (mRNA); GH receptor (mRNA)
Class: mRNA target
Function: On ligand binding, couples to the JAK2/STAT5 pathway. Receptor for pituitary gland growth hormone involved in regulating postnatal body growth.

Drugs by highest clinical status
Phase 1: ATL1103
